# insulin-like growth factor binding (GO:0005520)

Organism: Danio rerio
Source: FishEnrichr library GO Molecular Function 2018
Set type: genes annotated to a Gene Ontology molecular function

Genes (12):
igf1ra igf1rb igf2r igfbp1a igfbp1b igfbp2a igfbp2b igfbp3 igfbp5a igfbp5b igfbp6a igfbp6b
